increased liver free fatty acids level
Rattus norvegicus, Rat Genome Database, Mammalian Phenotype annotations

elevated liver concentrations of the fatty acids which occur in plasma as a result of lipolysis in adipose tissue or when plasma triacyglycerols are taken into tissues

Identifier: MP:0010359
Synonyms: increased hepatic free fatty acids level; increased liver free fatty acid level
Parent terms: is a abnormal liver morphology; is a increased fatty acids level; is a abnormal free fatty acids level

Genes whose perturbation gives this phenotype (1):
- Ldlr (low density lipoprotein receptor): PMID:27378433
